# ATP binding

Organism: Homo sapiens
Source: Harmonizome dataset GO Molecular Function Annotations 2025
Set type: molecular function
Association: gene-molecular function associations from curated gene annotations
Measurement: association by literature curation

Interacting selectively and non-covalently with ATP, adenosine 5'-triphosphate, a universally important coenzyme and enzyme regulator. (Gene Ontology, GO_0005524)

Genes (282):
MAP4K5, LANCL2, MTREX, PNPLA8, CDC123, ABCE1, TSSK1B, ATP1A2, ATAD3A, KSR1, HASPIN, CAPRIN1, ACVR1B, ABCD1, MTPAP, STK26, MSH2, PIF1, RPS6KA4, MYH8, PPIP5K2, ATP2A1, TSSK4, GUK1, TSSK6,
P2RX7, ABCB9, PINK1, OAS1, ZNF260, ERCC6, CDC42BPG, CDK11A, P2RY1, ABCF1, HSPA4, OLA1, MAP4K4, STK38, MAP4K2, MYO1F, BRSK2, MINK1, HSP90AA1, SMC4, SMARCA5, PRKACB, MKNK1, NOL9, ACVR1,
WNK1, TRNT1, MCM6, ERN1, MOV10L1, YARS2, LMTK2, NLRC4, TWF1, AKT1, P2RX5, PMVK, TOP1, SYN2, EPB42, LATS1, RUNX3, P2RX2, PANK3, ABCA12, MKNK2, CDK11B, N4BP2, TRIP13, TRIB1,
ABCD2, ABCG8, UBA2, STK17A, ACLY, ACVRL1, AK6, SEC14L3, NEK11, PRAG1, ATP1A3, HSP90AB1, ABCA1, P2RX4, DYRK2, STK17B, BLM, SLC12A4, PPIP5K1, ATP2B4, CDC42BPB, FICD, MAP3K6, MORC2, PRKAG2,
PDK4, P2RX6, PRPS1L1, ABCB6, STK11, MARK4, IDE, ILK, SRR, PRKCI, THG1L, NDUFA13, INSR, HSPA5, TGFBR1, ST20-MTHFS, STK4, PTPRA, NLRP3, TDG, ABCD3, OXSR1, DHX9, AKT2, NUAK2,
TARS1, CHD8, BMPR1B, NVL, EIF2B2, MAP3K20, NLRP1, PLK1, SARS2, SYN1, OAS3, KRTAP11-1, MAP4K1, ACOD1, BCKDK, PEAK1, ABCG5, NAIP, HSPA1A, UHMK1, MLKL, IRAK3, RAD51, HSPA4L, PRPS2,
STK36, SIK2, MAP3K5, PI4K2A, ABCA2, TLK2, PRNP, MYH10, ITPR3, SPHK1, CARS1, KCNJ11, KHK, ABCC6, DAPK3, RPS6KA5, MYO1B, ABCB1, LONP1, DTYMK, HSPA1B, CDK6, DAPK2, ABCF2, SYN3,
ABCG1, NT5C2, MYH9, PAPOLA, CILK1, EIF4G1, TWF2, ATP7A, MVK, PDK2, ATP5F1D, LIG4, ATP7B, ATP2C1, ABL1, DARS2, SRPK2, KIF14, OAS2, BRSK1, MSH6, NEK6, STK38L, TBCK, SRPK1,
TAOK1, MARK2, KCNJ8, AKT3, RTEL1, NME1, ABCB8, ATP10D, NLK, ZAP70, PRKAG1, PNKP, CARS2, PXK, TNK1, RRM1, IGHMBP2, GALK1, TSSK3, PGK1, PFKM, ACTA1, MAST2, KIFC1, CLPX,
KCNJ1, NIM1K, EIF4A3, CDKL5, DAPK1, PFKL, LOC102724428, HSP90B1, MTHFD1L, LATS2, ENPP1, PDXK, ERN2, WNK2, RYR1, PIP4K2B, DHX36, MYO9B, ABCF3, SIK3, TLK1, ACTC1, WNK4, HSPA8, PYGL,
PEX6, DYRK3, HARS1, PGK2, RICTOR, STK24, MARK1, CLASP1, TRPV1, CDC42BPA, ATP1A4, P2RX3, PPP5C, HNRNPU, MAP4K3, WNK3, ATP5F1A, ABCD4, SEC14L2, PDK3, DMPK, MYO18A, TSSK2, SNRK, AGAP2,
TRAP1, BTK, COLEC12, VPS4A, DDX25, RHOBTB3, BMPR1A

Link: http://amigo.geneontology.org/amigo/term/GO:0005524
